Organism: Homo sapiens
Source: Enrichr library Virus-Host PPI P-HIPSTer 2020
Set type: human proteins that interact, or are predicted to interact, with a virus or viral protein
Resource: http://phipster.org/

Genes (11):
- STAT3 (signal transducer and activator of transcription 3)
- APP (amyloid beta precursor protein)
- CUL3 (cullin 3)
- GRB2 (growth factor receptor bound protein 2)
- CUL1 (cullin 1)
- UBC (ubiquitin C)
- TP53 (tumor protein p53)
- YWHAZ (tyrosine 3-monooxygenase/tryptophan 5-monooxygenase activation protein zeta)
- SUMO2 (small ubiquitin like modifier 2)
- CDK2 (cyclin dependent kinase 2)
- NPM1 (nucleophosmin 1)

Gene list: Human rhinovirus A73 3D (polymerase)
